succinate transmembrane transport
Drosophila melanogaster, Gene Ontology annotations

The process in which succinate is transported across a membrane.

Identifier: GO:0071422
Synonyms: succinate membrane transport; transmembrane succinate transport
Parent terms: is a succinate transport; is a carboxylic acid transmembrane transport
Aspect: biological process
Evidence codes: IBA biological aspect of ancestor; IDA direct assay; IEA electronic annotation

Genes annotated directly (1):
- Dic1 (Dicarboxylate carrier 1): involved in, IDA PMID:21130726; IBA

Genes annotated directly: involved in, IEA (4):
- Indy-2 (I'm not dead yet 2)
- Indy (I'm not dead yet)
- CG33934 (uncharacterized protein)
- CG7309 (uncharacterized protein)

Genes annotated directly: involved in, IBA (4):
- CG16736 (uncharacterized protein)
- CG6893 (uncharacterized protein)
- Dic2 (Dicarboxylate carrier 2)
- Dic3 (Dicarboxylate carrier 3)
